macropinocytosis
Mus musculus, Gene Ontology annotations

An endocytosis process that results in the uptake of liquid material by cells from their external environment by the 'ruffling' of the cell membrane to form heterogeneously sized intracellular vesicles called macropinosomes, which can be up to 5 micrometers in size.

Identifier: GO:0044351
Parent terms: is a pinocytosis
Aspect: biological process
Evidence codes: IEA electronic annotation; IMP mutant phenotype; ISO sequence orthology; ISS sequence or structural similarity

Genes annotated directly (8):
- Carmil1 (capping protein regulator and myosin 1 linker 1): involved in, ISS; IEA; ISO
- Dnm2 (dynamin 2): involved in, ISO
- Dock2 (dedicator of cyto-kinesis 2): involved in, IMP PMID:21892172
- Kcnn4 (potassium intermediate/small conductance calcium-activated channel, subfamily N, member 4): involved in, IEA; ISO
- Mapkapk2 (MAP kinase-activated protein kinase 2): involved in, IMP PMID:17906627; IEA
- Mapkapk3 (mitogen-activated protein kinase-activated protein kinase 3): involved in, IMP PMID:17906627; IEA
- Pycard (PYD and CARD domain containing): involved in, IMP PMID:21892172
- Snx33 (sorting nexin 33): involved in, ISS; IEA; ISO
